# MP_INCREASED_CIRCULATING_VLDL_TRIGLYCERIDE_LEVEL

Organism: Mus musculus
Source: MSigDB 2026.2.Mm, Mammalian Phenotype Ontology

higher than average concentration in the blood of very low density lipoprotein, which normally transports triglycerides from the intestine and liver to muscle and adipose tissue

Members (18):
- Apoe (apolipoprotein E)
- Lrp6 (low density lipoprotein receptor-related protein 6)
- Cyp27a1 (cytochrome P450, family 27, subfamily a, polypeptide 1)
- Cav1 (caveolin 1, caveolae protein)
- Abcg5 (ATP binding cassette subfamily G member 5)
- Ldlr (low density lipoprotein receptor)
- Atp10a (ATPase, class V, type 10A)
- Dennd5b (DENN domain containing 5B)
- Cd36 (CD36 molecule)
- Echdc1 (enoyl Coenzyme A hydratase domain containing 1)
- Col18a1 (collagen, type XVIII, alpha 1)
- Apoc2 (apolipoprotein C2)
- Lpin1 (lipin 1)
- Ces1g (carboxylesterase 1G)
- Tra2b (transformer 2 beta)
- C1qtnf12 (C1q and tumor necrosis factor related 12)
- C1qtnf2 (C1q and tumor necrosis factor related protein 2)
- Lpl (lipoprotein lipase)

Exact source: MP:0003975
